Organism: Macaca mulatta
Source: Gene Ontology annotations
Aspect: molecular function
Evidence codes: IBA biological aspect of ancestor; IEA electronic annotation

Genes annotated directly (1):
- CHRM1 (cholinergic receptor muscarinic 1): enables, IEA

Genes annotated directly: enables, IBA; IEA (4):
CHRM3, CHRM2, CHRM4, CHRM5

GO term: G protein-coupled acetylcholine receptor activity
Combining with acetylcholine and transmitting the signal across the membrane by activating an associated G-protein; promotes the exchange of GDP for GTP on the alpha subunit of a heterotrimeric G-protein complex.
Identifier: GO:0016907
Synonyms: acetylcholine receptor activity, G-protein coupled; G protein coupled acetylcholine receptor activity; G-protein coupled acetylcholine receptor activity; metabotropic acetylcholine receptor activity; muscarinic acetylcholine receptor activity
Parent terms: is a G protein-coupled amine receptor activity; is a acetylcholine receptor activity; is a G protein-coupled neurotransmitter receptor activity
